microRNA set: CUAGUAG
Species: Mus musculus
Database: miEAA, miRBase Seed family mature

microRNAs (1):
- mmu-miR-325-5p
